KRT10-AS1 (Homo sapiens): relations recorded in curated interaction databases

KRT10-AS1 interacts with CDK16 (IntAct) [PMID 22184064].